# Male infertility due to globozoospermia ORPHA:171709

Organism: Homo sapiens
Source: Enrichr library Orphanet Augmented 2021
Set type: genes associated with a disease
Resource: http://www.orphadata.org/

Genes (104):
UBA5, SPATA16, PTPDC1, MSH2, TTC3, ANKRD26, SPTBN1, ATP2A2, NUP133, CEP290, IPO5, DROSHA, KCNIP4, B4GALT6, ATP2C1, ARL6, EXTL2, XPO1, COPG2, GOPC, SKIC3, NUCKS1, HECTD2, LARS1, FHOD3,
TCAF1, DYNC1LI2, EHBP1, HERC2, ZMYM4, SPIN1, DPY19L2, DNM1L, RAB40A, RPRD1A, DPY19L2P1, RBFOX2, RAB23, TRPC1, SLC25A36, GOLGA6L9, KLHL42, GPRASP2, WASF1, MAP4K3, TMEM237, MATR3, EFCAB7, LANCL1, SLC30A9,
ZNF664, ANK2, FXR1, PTPN11, ZBED8, EML5, CCDC14, BBS7, MIB1, ADAM22, PRKCI, CIBAR1, LRP6, IFT80, HFM1, TP53BP1, CKAP5, TRUB1, CAPRIN1, DZIP3, MEGF8, KLHL23, DPY19L2P4, HLTF, PIP4K2B,
FAN1, PICK1, RANBP2, SMARCAD1, SEPTIN8, ZFYVE9, MYH10, LCA5, WDR35, ALS2, DYNC2H1, IPO7, CASD1, TMEM245, PGBD1, CAND1, ATAD1, PREPL, DYNC1H1, GTF2I, DIXDC1, CACNA2D1, DCUN1D4, DDX42, ELP1,
KDM1A, NBEA, UBFD1, LRPPRC
